# forelimb digit 1

Organism: Mus musculus
Source: Alliance of Genome Resources curated wild-type expression
Aspect: anatomical structure

Genes expressed here (20):
- Itm2a (integral membrane protein 2A): (TS25, RT-PCR) PMID:41145595
- Galnt5 (polypeptide N-acetylgalactosaminyltransferase 5): (TS25, RT-PCR) PMID:41145595
- Sall1 (spalt like transcription factor 1): (TS21, RNA in situ) PMID:11231076
- Ssc5d (scavenger receptor cysteine rich family, 5 domains): (TS25, RT-PCR) PMID:41145595
- Tmem97 (transmembrane protein 97): (TS23, RNA in situ) PMID:21267068
- Ccn3 (cellular communication network factor 3): (TS25, RT-PCR) PMID:41145595
- Has2 (hyaluronan synthase 2): (TS25, RT-PCR) PMID:41145595
- Hoxd13 (homeobox D13): (TS22, RNA in situ) PMID:8106170
- Papss2 (3'-phosphoadenosine 5'-phosphosulfate synthase 2): (TS23, RNA in situ) PMID:21267068
- Irx2 (Iroquois homeobox 2): (TS20, RNA in situ) PMID:20408909; (TS20, RNA in situ) PMID:11472848
- Rprm (reprimo, TP53 dependent G2 arrest mediator candidate): (TS20, RNA in situ) PMID:34254395
- Acvr1 (activin A receptor, type 1): (TS22, RNA in situ) PMID:33217406; (TS20, RNA in situ) PMID:33217406; 1 more
- Dlk1 (delta like non-canonical Notch ligand 1): (TS25, RT-PCR) PMID:41145595
- Rian (RNA imprinted and accumulated in nucleus): (TS25, RT-PCR) PMID:41145595
- Angptl1 (angiopoietin-like 1): (TS25, RT-PCR) PMID:41145595
- Cyp26b1 (cytochrome P450, family 26, subfamily b, polypeptide 1): (TS21, RNA in situ) PMID:25861444
- Bcat1 (branched chain aminotransferase 1, cytosolic): (TS25, RT-PCR) PMID:41145595
- Gdf6 (growth differentiation factor 6): (TS23, RNA in situ) PMID:12606286
- Irx1 (Iroquois homeobox 1): (TS21, RNA in situ) PMID:20408909; (TS20, RNA in situ) PMID:20408909
- Dach1 (dachshund family transcription factor 1): (TS21, RNA in situ) PMID:9915577; (TS20, RNA in situ) PMID:9915577

Further genes annotated to more specific terms (55):
Bcl9l, Bnip3, Btbd3, Ccn2, Col27a1, Col2a1, Col8a1, Col9a1, Crispld1, Cthrc1, Cytl1, Daam2, Emp3, Enpp2, Erg, Fgfrl1, Fibin, Foxc1, Foxc2, Foxf2, Foxp2, Foxq1, Gli1, Gli3, Haus4,
Hoxa13, Il16, Jdp2, Jun, Lars1, Loxl3, Marchf2, Mn1, Nedd9, Ntm, Podn, Pou3f3, Ptch1, Runx2, Sec16b, Serpine2, Slc38a2, Slc38a6, Sned1, Sox9, Stard3nl, Tgif2, Tmc5, Tox, Trps1,
Utrn, Wscd2, Wwp2, Zfp422, Zfp469

Identifier: EMAPA:17429
Parent terms: is a forelimb digit; is a limb digit 1
Child terms with annotated genes: forelimb digit 1 mesenchyme (15); forelimb digit 1 skin (1); forelimb digit 1 metacarpal (10); forelimb digit 1 phalanx (38)
